ELF2 (E74 like ETS transcription factor 2)
Homo sapiens, ChEA3 tissue library, endocrine glands

Content: genes co-expressed with the factor in samples of this tissue

Co-expressed genes (300):
UGGT2, TOGARAM1, MON2, DYNC2H1, BIRC6, ZNF407, REV3L, ALMS1, CFAP69, MDN1, B4GALNT2, N4BP2L2, RIF1, LCLAT1, DMXL1, SETX, ARID2, ZNF460, KMT2C, TFPI, SFT2D2, SMCHD1, SHPRH, CEP192, NOPCHAP1,
DENND4C, FNDC3B, MDM4, AC008072.1, RANBP2, REL, HERC1, FRK, ERVW-1, HECTD1, DDHD1, RP11-274B21.1, FAT4, KPNA5, ZFX, TMEM14EP, SMG1P1, MAN1A2, USP34, PCM1, FER, RPAP2, RUFY3, UBN2, RALGAPA1,
KIAA1328, MIPOL1, TAS2R30, SMG1P5, AP002962.1, BRWD3, USP24, AC024560.3, ZNF644, SMG1P3, VPS13D, CEP350, BAZ2B, SPG11, ARID1B, CAPN7, SDHAP2, SMG1, AKR1B15, ZNF782, OMG, LNPEP, PPP6R3, N4BP2, RELL1,
CFLAR, ZNF772, ALPK1, KDM4C, MAP3K4, VPS13C, UBE3A, SMAD2, EIF4B, BRWD1, ZNF471, RP11-124L9.2, AC003989.4, CPLANE1, DOP1A, ZNF655, DICER1, ZZEF1, NCOA2, ANKRD36C, NCOR1, ZNF736, SCAF8, DNAH7, TUT4,
KCNV1, FAM241A, CEP295, TRRAP, BLTP1, KIAA0825, TNRC6A, ZNF148, TPH2, FNDC3A, CHD9, YBX1P3, RPL17P17, CCDC7, TIGD1, PIK3R4, CHD6, CYB5R4, APOL4, POTEC, KMT2A, INO80D, MYO9A, ZKSCAN8, HECTD4,
ATXN1, TASOR2, ANKRD20A19P, VPS13A, STON2, RELCH, ZNF451, RBM33, SYNE2, ATAD2B, ZNF91, BTAF1, UTRN, FRYL, RABGAP1L, RP11-17E4.1, KRT18P57, FCF1P5, CYP51A1P3, RP11-1264N5.1, NFIB, RNF169, PRELID1P3, RP11-665C16.1, MED13L,
AP000769.1, RPL7P49, UBE2CP1, DMTF1, TRAPPC3L, ZNF808, FAM228B, RAPGEF6, DYNAP, LYST, PIAS1, ESYT2, AGTPBP1, CDK13, MYCBP2, AC092881.1, NOTCH2NLA, KANSL1, FBXO15, DOCK11, RAPGEF2, OGT, AC007000.10, UBR3, MTR,
ATP9B, ARHGAP5, TET2, RP1-179N16.3, INTU, NRBF2P5, TACC1, RP5-1041C10.3, USP9X, DYRK1A, SF3B1, FCRL5, ATP1B1P1, REV1, ATM, CRYBG3, QSER1, VPS13B, RABGAP1, GOLGB1, RALGAPA2, RICTOR, PPP1R8P1, SNTB2, TBC1D8,
GPR52, DYNC1H1, ZNF84, NKTR, TSGA10, ZNF721, RP11-749H20.3, FSIP2, NOTCH2, ERCC6, NR3C1, SPAG9, BPTF, HTR1DP1, WDFY3, RP11-848G14.5, NBAS, CEP128, BDP1, AKAP9, NBPF19, MAP3K2, ODF2L, RBM39, SNRPGP18,
RBM12B, GGNBP1, PRTG, METTL21AP1, CTD-2339M3.1, PIKFYVE, ANKRD36B, CCSER1, SPTLC3, AP000925.2, LRIG2, CDK14, SLC2A3P4, DNAJC3, TMPPE, DDX18P5, LIFR, RP11-476C8.2, RASEF, TRPS1, ZNF17, ADGB, IFNK, NIPBL, EXOC8,
NBPF9, MAB21L2, RP11-508N12.3, ASTN2, RP11-182I10.2, PREX2, PEAK1, BNIP3P42, TIMM9P2, FHIP1A, KDM6A, PHF3, NR3C2, TNKS, ADAM32, TYRO3P, TVP23CP1, DDX17, SNX13, RIC1, CAPS2, MKRN5P, NF1, KRT18P31, DCDC2B,
TMED8, RP11-289A15.1, SLC2A3P2, RAB11FIP1P1, PRR14L, RIMBP3, H1-4, ORC4, RP11-106E7.1, RP11-532F6.2, RPL21P23, DDX10P1, RP11-420K10.1, SACK1B, HMCN1, LRP6, WDR7, ZFP14, RP11-160A9.3, JMJD1C, HIVEP2, DCAF16, RYK, MTMR9, GOLGA4
